# thalamus marginal layer

Organism: Mus musculus
Source: Alliance of Genome Resources curated wild-type expression
Aspect: anatomical structure

Genes expressed here (3):
- Dpyd (dihydropyrimidine dehydrogenase): (TS23, RNA in situ) PMID:21267068
- Id4 (inhibitor of DNA binding 4): (TS22, RNA in situ) PMID:8989524
- Rnf220 (ring finger protein 220): (TS23, RNA in situ) PMID:21267068

Identifier: EMAPA:17542
Parent terms: part of thalamus
